Set: RXF393
Species: Homo sapiens
Database: Harmonizome dataset GDSC Cell Line Gene Expression Profiles
Description: Renal cancer cell line. (BRENDA Tissue and Enzyme Source Ontology, BTO_0004207)
Set type: cell line
Association: gene-cell line associations by differential expression of gene across cell lines
Measurement: gene expression by microarray

High expression (91):
PCOLCE2, ASAP1-IT1, MAF, TSPAN2, ZNF248, STEAP3, SYNPO, RNASET2, C2, RPL23AP7, DOP1B, SMAD7, ITGB1BP1, ADAMTSL3, CUL2, CTSZ, RARRES2, ENPEP, PDIA5, P4HA2, CCDC93, YIF1A, VEGFA, SGCE, KLF7,
C1QL1, PFKP, NDRG1, COXFA4L2, B3GNT4, KL, NTF3, F2, EFEMP2, SYT13, B3GNT1, PLIN2, LRP12, ZFPL1, PRKRA, LAMTOR5, GREM1, SLCO2B1, ZNF395, ZC3HAV1, CHRDL1, IPO13, PZP, INHBA, ADAM8,
RABGEF1, SEPTIN10, ARHGAP1, GGT1, EGLN3, ZBTB38, CHST15, EIF5A2, MATN2, NECTIN2, IER3IP1, RAD54B, HACD1, FZD8, RHEB, DERL1, PGM3, SLC2A1, BHMT2, KDELR3, ZHX2, RSU1, HSPB2, DGCR5, THBS3,
PGM1, PRKAG2, ADAP2, CEP63, UXS1, GNG5, NPC1, PHYH, DENND2A, PTER, DIRAS2, STAT1, UBE2D2, MUS81, CSTB, MXRA5

Low expression (361):
MRPL44, LAIR2, KCNIP4, ADCY2, NGDN, RABGGTA, UNC93A, HR, ASIC1, UNC119, PTGER3, PRMT5, RNF17, TIMM9, PSME3, SYT17, LRP2, UCP3, FAR2, OLFM1, SULT2A1, DCXR, SLCO1B1, COL4A5, NDUFB1,
SPRR3, PCSK5, ESM1, AAMP, MINDY1, SEMA3D, DIABLO, ALDH3B2, OLAH, FDXR, ICA1, ZNF350, CDK5RAP3, SUPT6H, SPOP, SENP3, PRLR, PTEN, CERS6, SLCO1B3, POLR3K, ETNK1, PTRH2, THTPA, COX7C,
PTGDR, NDRG2, SRBD1, PUDP, LUZP2, H3C11, OR1G1, GUCA1A, ZSCAN18, ARHGEF26, NLGN1, ALOX12B, ARR3, GPR183, LINS1, DIO2, PFKFB2, CRHBP, HMG20A, NR0B1, CXCR6, MYRIP, POU3F4, ST6GALNAC5, FANCE,
LPO, RANBP10, CRP, FKBP3, COQ8A, GTF2A1, RRH, TUFM, WNT3, L1TD1, TMEM33, EXOC3, GNAT1, HBB, H4C4, DHX8, AZGP1, ATF7, STATH, CRIPT, ESRRG, CMTM8, ATIC, MYO1A, RPRD1A,
ITIH4, TONSL, GPS1, EPHA5, NUP98, PRF1, ETV3, TMX2, DCTN5, FAM117A, NNAT, ADORA3, SEMA6D, RPS29, ARRB2, PCDHB1, PRPF19, LOC440792, CAMK4, LHX6, BTC, FGA, PAGE1, MRPL12, STMN4,
SULT1E1, PHC3, FUZ, DDX28, MCPH1, ATP2B2, FBXO40, CKMT2, UTF1, CD2BP2, SEPTIN4, COPG2IT1, RPL38, APTX, CIRBP, HNF1A, GPRASP1, AKAP8L, ZNF214, SH3GL2, HAPLN2, TXN2, ITGAL, LIM2, MTNR1A,
AARSD1, CYP2C18, MYB, MED13, MKS1, ILKAP, ID1, APEX1, CYP7A1, ABCF3, ALOX12P2, ALG8, OCA2, KRT36, WDR74, KCNB1, NPY6RP, DCSTAMP, PCDHB12, PCDHA5, IFNW1, UTY, TSSC4, PCDH9, KRT31,
MAGEA3, BMPR1B, FRS3, SFRP5, CADPS2, PSMC5, GAMT, TDRKH, CSPG4, CHRD, DCAF11, MTMR4, HSP90AA1, PRKAA1, WDR18, ACOX2, H3C8, MPO, POU2AF1, MMP26, SPTB, RPS15, SEC14L3, GYPA, SERPINB13,
RNF186, CD38, ZNF638, PDCD6, NOVA2, PNPO, KIAA0586, APOH, COX8A, DEF6, ZNF536, H4C2, NHLH2, ZBED2, CNOT7, EHF, TLK2, RLN1, SLC7A10, MYCN, RPL35A, LILRB4, MRPL28, CDKN2A, TRIM31,
DTX3, MRPL58, RFX3, NCAM2, IFNA1, KAT7, GRB2, APLNR, CD96, YTHDC2, INE1, PCSK1N, PNMA3, HCN2, PALB2, MSH3, GABPB1-IT1, OVOL1, SLC16A10, ADAM22, ABCA6, IPPK, GJA3, BARX2, PHB1,
DSC1, PSMD3, COL26A1, MAOA, POU4F1, ITIH2, ELK4, UBTF, TLR6, IRF5, ATG4A, FLAD1, PSORS1C1, CDC37L1, PCDHA2, HNRNPUL2, GNAO1, RPS25, TSFM, C5AR1, ZNF711, IL9, DRC3, ASIC4, NSF,
CCDC28A, C1QBP, HAPLN1, PBOV1, ACIN1, FTSJ3, CCL13, LAMC3, IFNA6, TAF6L, ANKS1A, MAB21L1, EIF4A1, P2RY13, NALF2, ZNF613, YTHDC1, HBZ, PRKY, ANKMY1, CNTN5, ARMC6, BPTF, ZNF280B, STIP1,
ZNF672, SLCO5A1, H3C1, BRD7, MYL4, EN1, RNF25, H3-3B, CTNND2, ALOX12, ITGB6, PCSK2, GOT2, ST8SIA2, CFAP44, ZNF80, LUC7L, DOK2, HSPA6, DNAAF1, PHEX, SOX18, NECAP1, HPR, GVINP1,
HAX1, PCDHA3, ZNF589, CACNG5, RPS3, GRK2, CDK11A, COIL, ARRB1, RAF1, RAB40A, SMCP, LRFN4, PDZRN4, BTK, LORICRIN, PRSS2, CYB5B, TNNC1, BLTP2, CHD8, TNFRSF10C, CYP11B1, FBXO21, POLB,
VASH2, DGCR11, STX5, PTH2R, SLC13A2, RPL24, CPB2, TRGV7, CD84, NUCLEOLIN, VPS26C
